Organism: Homo sapiens
Source: Harmonizome dataset HPO Gene-Disease Associations
Set type: phenotype
Association: gene-phenotype associations by mapping disease genes to disease phenotypes
Measurement: association by data aggregation

Genes (63):
- ABCC9 (ATP binding cassette subfamily C member 9)
- ADNP (activity dependent neuroprotector homeobox)
- ALDH18A1 (aldehyde dehydrogenase 18 family member A1)
- AP1S2 (adaptor related protein complex 1 subunit sigma 2)
- ARNT2 (aryl hydrocarbon receptor nuclear translocator 2)
- ASXL1 (ASXL transcriptional regulator 1)
- ATIC (5-aminoimidazole-4-carboxamide ribonucleotide formyltransferase/IMP cyclohydrolase)
- B3GALT6 (beta-1,3-galactosyltransferase 6)
- B3GAT3 (beta-1,3-glucuronyltransferase 3)
- B3GLCT (beta 3-glucosyltransferase)
- BRAF (B-Raf proto-oncogene, serine/threonine kinase)
- BRWD3 (bromodomain and WD repeat domain containing 3)
- CASK (calcium/calmodulin dependent serine protein kinase)
- CCND2 (cyclin D2)
- CDKL5 (cyclin dependent kinase like 5)
- CDKN1C (cyclin dependent kinase inhibitor 1C)
- COL27A1 (collagen type XXVII alpha 1 chain)
- CPT2 (carnitine palmitoyltransferase 2)
- D2HGDH (D-2-hydroxyglutarate dehydrogenase)
- DYNC1H1 (dynein cytoplasmic 1 heavy chain 1)
- EFEMP2 (EGF-like fibulin extracellular matrix protein 2)
- FAM111A (FAM111 trypsin like peptidase A)
- FLNA (filamin A)
- FLNB (filamin B)
- FUCA1 (alpha-L-fucosidase 1)
- GNE (glucosamine (UDP-N-acetyl)-2-epimerase/N-acetylmannosamine kinase)
- GNS (glucosamine (N-acetyl)-6-sulfatase)
- INPP5E (inositol polyphosphate-5-phosphatase E)
- KCNJ1 (potassium inwardly rectifying channel subfamily J member 1)
- KIF11 (kinesin family member 11)
- KIF7 (kinesin family member 7)
- LRP4 (LDL receptor related protein 4)
- LRPPRC (leucine rich pentatricopeptide repeat containing)
- MED12 (mediator complex subunit 12)
- MID1 (midline 1)
- MYH3 (myosin heavy chain 3)
- NALCN (sodium leak channel, non-selective)
- NFIX (nuclear factor I X)
- NPR2 (natriuretic peptide receptor 2)
- NRAS (NRAS proto-oncogene, GTPase)
- OPHN1 (oligophrenin 1)
- PEPD (peptidase D)
- PIGL (phosphatidylinositol glycan anchor biosynthesis class L)
- PIK3R1 (phosphoinositide-3-kinase regulatory subunit 1)
- PLA2G6 (phospholipase A2 group VI)
- PMM2 (phosphomannomutase 2)
- POC1A (POC1 centriolar protein A)
- POU1F1 (POU class 1 homeobox 1)
- PTDSS1 (phosphatidylserine synthase 1)
- PYCR1 (pyrroline-5-carboxylate reductase 1)
- SERPINH1 (serpin family H member 1)
- SETBP1 (SET binding protein 1)
- SHOC2 (SHOC2 leucine rich repeat scaffold protein)
- SKIC2 (SKI2 subunit of superkiller complex)
- SKIC3 (SKI3 subunit of superkiller complex)
- SMOC1 (SPARC related modular calcium binding 1)
- SP7 (Sp7 transcription factor)
- STAT3 (signal transducer and activator of transcription 3)
- SUMF1 (sulfatase modifying factor 1)
- TBCE (tubulin folding cofactor E)
- UPF3B (UPF3B regulator of nonsense mediated mRNA decay)
- USP9X (ubiquitin specific peptidase 9 X-linked)
- ZBTB18 (zinc finger and BTB domain containing 18)

Set: prominent forehead
Forward prominence of the entire forehead, due to protrusion of the frontal bone. (Human Phenotype Ontology, HP_0011220)
Link: http://compbio.charite.de/hpoweb/showterm?id=HP:0011220
